# phosphatidylcholine-sterol O-acyltransferase activity (GO:0004607)

Organism: Homo sapiens
Source: miEAA, GO Annotations indirect mature

microRNAs (7):
- hsa-miR-1304-3p
- hsa-miR-6836-3p
- hsa-miR-5571-5p
- hsa-miR-26b-5p
- hsa-miR-6890-3p
- hsa-miR-3152-5p
- hsa-miR-8064
